Set: er ubiquitin ligase complex
Species: Homo sapiens
Database: Harmonizome dataset COMPARTMENTS Text-mining Protein Localization Evidence Scores
Description: A ubiquitin ligase complex found in the ER. (Gene Ontology, GO_0000835)
Set type: cellular component
Association: protein-cellular component associations from automated text-mining of biomedical literature
Measurement: association by text-mining

Genes (10):
UBR1, DERL1, SYVN1, MARCHF6, RNF31, VCP, UBE2H, HSPA4, CANX, PRKN
